GO term: brain morphogenesis
Species: Danio rerio
Database: Gene Ontology annotations
Description: The process in which the anatomical structures of the brain are generated and organized. The brain is one of the two components of the central nervous system and is the center of thought and emotion. It is responsible for the coordination and control of bodily activities and the interpretation of information from the senses (sight, hearing, smell, etc.).
Identifier: GO:0048854
Parent terms: is a animal organ morphogenesis; part of brain development
Child terms with annotated genes: forebrain morphogenesis (2); midbrain morphogenesis (2)
Aspect: biological process
Evidence codes: IEA electronic annotation; IGI genetic interaction; IMP mutant phenotype; ISS sequence or structural similarity

Genes annotated directly (15):
- crppa (CDP-L-ribitol pyrophosphorylase A): acts upstream of or within, IMP PMID:22522421
- ctnna2 (catenin alpha 2): involved in, ISS
- cyp26a1 (cytochrome P450 family 26 subfamily A member 1): acts upstream of or within, IMP PMID:17998248
- foxh1 (forkhead box H1): acts upstream of or within, IMP PMID:9007238
- lamc1 (laminin subunit gamma 1): acts upstream of or within, IMP PMID:9007241
- pafah1b1a (platelet-activating factor acetylhydrolase 1b, regulatory subunit 1a): acts upstream of or within, IGI with ZFIN:ZDB-MRPHLNO-071201-1, ZFIN:ZDB-MRPHLNO-090820-1 PMID:19657569; IGI with ZFIN:ZDB-MRPHLNO-071201-1, ZFIN:ZDB-MRPHLNO-090820-2 PMID:19657569; IMP PMID:19657569 | involved in, IEA
- pafah1b1b (platelet-activating factor acetylhydrolase 1b, regulatory subunit 1b): acts upstream of or within, IGI with ZFIN:ZDB-MRPHLNO-071201-1, ZFIN:ZDB-MRPHLNO-090820-1 PMID:19657569; IGI with ZFIN:ZDB-MRPHLNO-071201-1, ZFIN:ZDB-MRPHLNO-090820-2 PMID:19657569; IMP PMID:19657569 | involved in, IEA
- pcdh19 (protocadherin 19): acts upstream of or within, IMP PMID:19615992
- pgap3 (post-GPI attachment to proteins phospholipase 3): acts upstream of or within, IMP PMID:32726939
- sbno2a (strawberry notch homolog 2a): acts upstream of or within, IMP PMID:21937870
- slbp (stem-loop histone mRNA binding protein): acts upstream of or within, IMP PMID:9007241
- syngap1b (synaptic Ras GTPase activating protein 1b): acts upstream of or within, IGI with ZFIN:ZDB-MRPHLNO-150925-4, ZFIN:ZDB-MRPHLNO-150928-10 PMID:25882707; IMP PMID:25882707
- tango2 (transport and golgi organization 2 homolog (Drosophila)): acts upstream of or within, IMP PMID:36261532
- tdgf1 (teratocarcinoma-derived growth factor 1): acts upstream of or within, IMP PMID:9007238
- tsen54 (TSEN54 tRNA splicing endonuclease subunit): acts upstream of or within, IMP PMID:21273289

Further genes annotated to more specific terms (4):
gli1 oxtra mast3b mast3a
